Therapeutic Target Database, successful target

Drugs by highest clinical status
Approved: Pretomanid

Function: Catalyzes the conversion of a double bond to a cyclopropane ring at the distal position of an alpha mycolic acid via the transfer of a methylene group from S-adenosyl-L-methionine. Cyclopropanated mycolic acids are key factors participating in cell envelope permeability, host immunomodulation and persistence.
Synonyms: cma; SAM-MT; S-adenosylmethionine-dependent methyltransferase; Mycolic acid methyltransferase; MA-MT; Cyclopropane-fatty-acyl-phospholipid synthase; Cyclopropane mycolic acid synthase; Cyclopropane fatty acid synthase; CMAS; CFA synthase; AdoMet-MT
Gene: MycB cmaA1; MycB cmaA2; MycB pcaA
Target: Mycobacterium Mycolic acid synthase (MycB cma)
